Pathway: hypermethioninemia pathway
Species: Rattus norvegicus
Database: Rat Genome Database Pathway Ontology annotations
Description: An inborn metabolic disorder resulting from alterations in the methionine cycle/metabolic pathway.
Identifier: PW:0001868
Synonyms: isolated persistent hypermethioninemia pathway; MAT deficiency pathway; MAT I/III deficiency pathway; methionine adenosyltransferase deficiency pathway; methionine adenosyltransferase I/III deficiency pathway
Parent terms: is a inborn error of amino acid metabolism pathway
Evidence codes: ISO sequence orthology

Genes annotated directly: ISO from SMPDB (19):
Mars1, Cth, Cbs, Mtr, Dnmt1, Amd1, Mat2a, Msrb2, Shmt1, Ahcy, Msrb3, Mtap, Mthfr, Mtfmt, Il4i1, Bhmt, Srm, Chdh, Mat2b
